Organism: Homo sapiens
Source: Harmonizome dataset HMDB Metabolites of Enzymes
Set type: metabolite
Association: protein-metabolite associations by manual literature curation
Measurement: association by literature curation

Genes (29):
- ADRA1A (adrenoceptor alpha 1A)
- ADRA1B (adrenoceptor alpha 1B)
- ADRA2A (adrenoceptor alpha 2A)
- ADRA2B (adrenoceptor alpha 2B)
- ADRA2C (adrenoceptor alpha 2C)
- CHRM1 (cholinergic receptor muscarinic 1)
- CHRM2 (cholinergic receptor muscarinic 2)
- CHRM3 (cholinergic receptor muscarinic 3)
- CHRM4 (cholinergic receptor muscarinic 4)
- CHRM5 (cholinergic receptor muscarinic 5)
- CYP2D6 (cytochrome P450 family 2 subfamily D member 6 (gene/pseudogene))
- CYP3A4 (cytochrome P450 family 3 subfamily A member 4)
- CYP3A5 (cytochrome P450 family 3 subfamily A member 5)
- CYP3A7 (cytochrome P450 family 3 subfamily A member 7)
- DRD1 (dopamine receptor D1)
- DRD2 (dopamine receptor D2)
- DRD3 (dopamine receptor D3)
- DRD4 (dopamine receptor D4)
- DRD5 (dopamine receptor D5)
- HRH1 (histamine receptor H1)
- HTR1A (5-hydroxytryptamine receptor 1A)
- HTR1B (5-hydroxytryptamine receptor 1B)
- HTR1D (5-hydroxytryptamine receptor 1D)
- HTR1E (5-hydroxytryptamine receptor 1E)
- HTR2A (5-hydroxytryptamine receptor 2A)
- HTR2C (5-hydroxytryptamine receptor 2C)
- HTR3A (5-hydroxytryptamine receptor 3A)
- HTR6 (5-hydroxytryptamine receptor 6)
- HTR7 (5-hydroxytryptamine receptor 7)

Set: Aripiprazole
A quinolone that has formula C23H27Cl2N3O2. (Chemical Entities of Biological Interest Ontology, CHEBI_31236)
Link: http://www.hmdb.ca/metabolites/HMDB05042
